GO term: cellular bud tip polarisome
Species: Candida albicans SC5314
Database: Gene Ontology annotations
Description: Protein complex that has a role in determining cell polarity, found at the tip of a growing fungal bud.
Identifier: GO:0031561
Parent terms: is a polarisome; part of cellular bud tip
Aspect: cellular component
Evidence codes: IDA direct assay

Genes annotated directly (2):
- MLC1 (Mlc1p): part of, IDA PMID:15976451
- SPA2 (Spa2p): part of, IDA PMID:15976451
